# Cold Shock iModulon

Organism: Escherichia coli K-12 MG1655
Source: iModulonDB, dataset precise1k
Method: independent component analysis of an RNA expression compendium
Expression variance explained: 2.15%

Member genes:
- cspH (b0989): CspA family protein CspH [Transcription]
- cspG (b0990): cold shock protein CspG [Transcription]
- pinR (b1374): Rac prophage; putative site-specific recombinase [Replication, recombination and repair]
- ynaE (b1375): Rac prophage; uncharacterized protein YnaE [Transcription]
- ynfN (b1551): Qin prophage; protein YnfN
- cspI (b1552): Qin prophage; cold shock protein CspI [Transcription]
- cspB (b1557): Qin prophage; cold shock-like protein CspB [Transcription]
- cspF (b1558): Qin prophage; cold shock protein CspF [Transcription]
- lpxP (b2378): palmitoleoyl acyltransferase [Cell wall/membrane/envelope biogenesis]
- stpA (b2669): DNA-binding transcriptional repressor StpA with RNA chaperone activity [Transcription]
- cspA (b3556): cold shock protein CspA [Transcription]
- ymcF (b4723): protein YmcF
- ynfQ (b4724): Qin prophage; protein YnfQ
- ynaM (b4744): Rac prophage; protein YnaM
- ynfT (b4748): Qin prophage; protein YnfT

Function: Cold shock proteins
Category: Uncharacterized
